microRNA set: UAGUGAA
Species: Homo sapiens
Database: miEAA, miRBase Seed family mature

microRNAs (1):
- hsa-miR-3606-5p
